NADPH pyrophosphatase activity
Mus musculus, Gene Ontology annotations

Catalysis of the reaction: NADPH + H2O = NMNH + ADP.

Identifier: GO:0010943
Parent terms: is a dinucleotide phosphatase activity
Aspect: molecular function
Evidence codes: EXP inferred from experiment; IEA electronic annotation; ISO sequence orthology; ISS sequence or structural similarity

Genes annotated directly (2):
- Nudt12 (nudix hydrolase 12): enables, ISS; IEA; ISO
- Nudt13 (nudix hydrolase 13): enables, EXP PMID:31101919; IEA
